protein transport along microtubule to cell tip
Candida dubliniensis CD36, Gene Ontology annotations

The movement of a protein along a microtubule to the cell-tip, mediated by motor proteins.

Identifier: GO:0099117
Parent terms: is a protein transport along microtubule; is a protein localization to cell tip
Aspect: biological process
Evidence codes: IEA electronic annotation

Genes annotated directly (1):
- KIP2 (Kip2p): acts upstream of or within, IEA
